# THAP1 (THAP domain containing 1)

Organism: Homo sapiens
Source: ChEA3 tissue library, urinary
Content: genes co-expressed with the factor in samples of this tissue

Co-expressed genes (300):
PAK1IP1, CGRRF1, PUS3, NRBF2, NUFIP1, PINX1, PPP2R3C, TMEM126A, PWP1, PNO1, EIF2S1, NOL7, GTF2F2, MRPS10, RIOK1, C14orf119, GOLGA7, NIFK, NIPA2, PDCL3, STARD3NL, NOP16, KPNA3, EEF1E1, POLR1F,
PFDN1, SDAD1, RPP40, RSL1D1, XRCC4, PSMA3, SINHCAFP1, ATF1, YIPF5, SIRAL1, AK6, MAK16, PSMB5, DNAAF2, SARNP, GTPBP4, CLP1, SF3B6, ASF1A, EIF3J, ADPRM, XRN2, TAF9, CCDC43, NUDT15,
GTF3A, GTF2A2, RNF7, GNG5, POMP, PFDN4, CCT6A, DIMT1, ZNF830, ZNF143, ACOD1, PSMB6, MRPL13, SRP72, PSMA6, BRAP, RAMAC, LEO1, RAE1, CAAP1, ING3, SNX6, TRMT6, SRP19, PSMD14,
PSMA7, TXNDC9, EBNA1BP2, PSMC1, GAPDHP21, MRM2, OSTC, EIF5, RTRAF, PSMD7, ERI1, RPF1, LYSET, C18ORF21, RP11-548N1.1, CDC123, OLA1, CTD-2021K4.1, PSMA4, SNRNP27, UBE2N, NXT1, SLC36A4, RPL36AL, PRDX4,
CDK7, VPS26A, BCAS2, CNIH1, MFAP1, KATNA1, ZCCHC10, TGS1, PET117, UBE2D1, PRSS33, ARMC1, EIF2S2, TOMM5, SBDSP1, CASKP1, RPL5P31, DPY30, NIP7, RNASEH1, ANXA5, TFB1M, PUM3, RPL38P1, COPB1,
TEX30, GPN3, CCDC112, DCUN1D5, TXNL1, PBDC1, PPIL4, MESD, TRGV7, TRGV5P, MED31, PSMD1, NAA35, POC5, UBLCP1, RIOK2, RP11-390F4.2, SMIM10L1, RALA, PSMA1, NDUFAF2, MED10, TRMT10C, ZBED8L, HAUS1,
UTP3, COPS4, PGAM4P1, GTF2H1, TMEM60, ZNF519P4, TMA16, MAGOHB, RP11-397E7.1, COMMD2, LTV1, MPHOSPH6, RPUSD2, MRPL50, CCDC59, RP11-56H16.1, OR5A1, LL22NC03-48A11.14, RP4-742C19.12, RP3-522P13.2, RP11-388E23.4, RP11-603B13.1, ADGRE3, CASP3, HCCS,
VTA1, NUDCD1, TRBV6-3, RPS2P24, GS1-69O6.1, CTD-2302E22.5, RP11-700E23.3, LLNLR-271C9.1, RP11-558F24.2, PGBD4P1, CTC-487M23.8, TTC1, ZBTB6, SRP54, RAN, RNF34, PSMD12, GLUD1P4, RP11-627K11.3, PPM1G, YAE1, HPF1, IGHV3-29, ARPC5L, BZW1,
OR5B12, RPL26L1, PDCL, GLRX3, TRAV35, NDUFAF4, DNAJC25, PYHIN5P, RP11-413E1.2, DYNC1LI1, RP11-34E5.4, ARCN1, NPBWR2, TMEM70, TMEM50A, RPS3AP5, DENR, OGFOD1P1, PSMC2, MTCO3P8, UQCC4, NSL1, TRAV22, OR5AR1, ALG3P1,
PTPMT1, MCUB, OR52P2P, MRPL32, RP11-893G17.4, TRIAP1, MSANTD4, RP11-190C22.1, CTD-2561J22.2, TIMM22, SRFBP1, AATF, RP4-612B18.3, TMEM216, DPH3, RP11-1035H13.3, CCR3, ZCRB1, RP11-44K6.5, PSMA5, HNRNPA1P29, RFK, ATP6V1G1, TRAJ36, RP11-295P22.4,
RP11-62J1.3, SNRPC, RP11-132E11.4, RTCB, C11orf58, ALKBH8, TRAJ20, AC024937.2, SNRPB2, THOC7, MTND4LP11, LIPF, CMAS, AC079199.2, RP4-738P11.4, STRAP, CXorf65, TXNDC12, WDR53, MSANTD3, THG1L, C11orf98, SNW1, BZW2, TRBV6-2,
DNAJC8, SSBP1, GOLT1B, MBOAT4, RARS1, TMEM126B, PSMC6, SNRNP40, ZNF281, NDUFB6, IGHV6-1, CRY1, MAP1LC3B, USP14, ABRACL, TRAV20, TRGV10, RP1-281H8.3, ATP23, CACNG1, NRAS, DPM1, STARP1, DTD1, OR2G3
